Organism: Homo sapiens
Source: miEAA, miRWalk GO mature

microRNAs (22):
hsa-miR-335-5p hsa-miR-148b-3p hsa-miR-218-5p hsa-miR-484 hsa-miR-21-5p hsa-miR-142-3p hsa-miR-590-3p hsa-miR-26b-5p hsa-miR-320a-3p hsa-let-7e-5p hsa-miR-1260b hsa-miR-221-3p hsa-miR-615-3p hsa-miR-101-3p hsa-miR-92a-3p hsa-miR-98-5p hsa-miR-877-3p hsa-miR-19b-3p hsa-let-7b-5p hsa-miR-196a-5p hsa-miR-16-5p hsa-miR-103a-3p

microRNA set: GO0010842 retina layer formation
